Progressive Neurological Conditions (part 8 of 15)
Homo sapiens, PanelApp Australia gene panels (green: diagnostic grade; amber: borderline; red: low evidence)

Parent terms: is a Neurology and neurodevelopmental disorders

Genes on the panel, continued:
- LAS1L: red, (x-linked; congenital lethal motor neuron disease) PMID:24647030
- LATS1: red, (monoallelic; cerebral cavernous malformations MONDO:0031037) PMID:35986120
- LBR (lamin B receptor): green, (biallelic; Greenberg skeletal dysplasia MIM#215140; Disorders of sterol biosynthesis) PMID:12618959 PMID:27604308
- LCT: green, (biallelic; Lactase deficiency, congenital MIM#223000; Other carbohydrate disorders) PMID:9758622 PMID:27604308
- LDB3 (LIM domain binding 3): green, (monoallelic; myofibrillar myopathy 4 MONDO:0012277) PMID:24668811 PMID:27546599
- LDHA: green, (biallelic; Glycogen storage disease XI, MIM# 612933) PMID:2334430 PMID:1959923
- LDHD: green, (biallelic; D-lactic aciduria with susceptibility to gout MIM#245450) PMID:40678184
- LETM1: green, (biallelic; Childhood-onset neurodegeneration with multisystem involvement due to mitochondrial dysfunction (CONDMIM), MIM#620089) PMID:36055214
- LFNG: green, (biallelic; Spondylocostal dysostosis 3, autosomal recessive, MIM# 609813) PMID:9690472 PMID:16385447
- LGALSL: amber, (unknown; amyotrophic lateral sclerosis MONDO:0004976) PMID:30940688
- LGI1: green, (both monoallelic and biallelic (but biallelic mutations cause a more severe disease form); Epilepsy, familial temporal lobe, 1, MIM# 6000512; Developmental and epileptic encephalopathy 121, MIM# 621475) PMID:18711109 PMID:12205652
- LIAS (lipoic acid synthetase): green, (biallelic; Hyperglycinemia, lactic acidosis, and seizures, MIM# 614462) PMID:22152680 PMID:24334290; (biallelic; Hyperglycinaemia, lactic acidosis, and seizures, MIM# 614462) PMID:22152680 PMID:24334290
- LIG3: green, (biallelic; Mitochondrial DNA depletion syndrome 20 (MNGIE type), MIM# 619780); (biallelic; Mitochondrial DNA depletion syndrome 20 (MNGIE type), MIM# 619780) PMID:33855352
- LIPA: green, (biallelic; Cholesteryl ester storage disease, MIM# 278000; Wolman disease, MIM# 278000) PMID:11487567
- LIPT1: green, (biallelic; Lipoyltransferase 1 deficiency, MIM#616299; Leigh-like presentation)
- LIPT2: green, (biallelic; Encephalopathy, neonatal severe, with lactic acidosis and brain abnormalities, MIM# 617668) PMID:28757203; (biallelic; Encephalopathy, neonatal severe, with lactic acidosis and brain abnormalities, MIM#617668) PMID:28757203
- LITAF: green, (monoallelic; Charcot-Marie-Tooth disease, type 1C, MIM# 601098; MONDO:0010995) PMID:12525712 PMID:19541485
- LMBRD2: green, (monoallelic; Developmental delay with variable neurologic and brain abnormalities, MIM# 619694; Global developmental delay) PMID:32820033
- LMNA: green, (monoallelic; Emery-Dreifuss muscular dystrophy 2, autosomal dominant	(MIM#181350)) PMID:27220833 PMID:23746545 | amber, (biallelic; Charcot-Marie-Tooth disease, type 2B1 , MIM#605588) PMID:11799477 PMID:28902413
- LMNB1: green, (monoallelic; Leukodystrophy, adult-onset, autosomal dominant MIM#169500) PMID:31695592; (monoallelic; Leukodystrophy, adult-onset, autosomal dominant, MIM# 169500; Leukodystrophy, demyelinating, adult-onset, autosomal dominan, atypical, MIM#621061) PMID:16951681 PMID:30842973 | amber, (monoallelic; Global developmental delay; Intellectual disability) PMID:32910914
- LMNB2: amber, (biallelic; ?Epilepsy, progressive myoclonic, 9  MIM#616540) PMID:25954030
- LMX1B: red, (monoallelic; Focal segmental glomerulosclerosis 10	MIM#256020; Nail-patella syndrome MIM#161200)
- LNPK: green, (biallelic; Neurodevelopmental disorder with epilepsy and hypoplasia of the corpus callosum, MIM# 618090) PMID:30032983
- LONP1: green, (both monoallelic and biallelic; CODAS syndrome, MIM#600373; mitochondrial disease (MONDO:0044970), LONP1-related) PMID:31636596 PMID:36353900
- LPIN1: green, (biallelic; Myoglobinuria, acute recurrent, autosomal recessive        268200) PMID:22481384 PMID:28649549; (biallelic; Myoglobinuria, acute recurrent, autosomal recessive, MIM# 268200) PMID:18817903 PMID:32549891 | amber, (biallelic; Myoglobinuria, acute recurrent, autosomal recessive (MIM#268200)) PMID:28649549 PMID:18817903
- LRIF1: amber, (biallelic; Facioscapulohumeral muscular dystrophy MONDO:0001347) PMID:32467133
- LRP10: green, (monoallelic; Parkinson disease MONDO:0005180) PMID:36434476 PMID:33913039
- LRPPRC: green, (biallelic; Mitochondrial complex IV deficiency, nuclear type 5, (French-Canadian) MIM#220111) PMID:32972427 PMID:26510951; (biallelic; Mitochondrial complex IV deficiency, nuclear type 5, (French-Canadian) (MIM#220111)) PMID:21266382 PMID:26510951
- LRRK2: green, (monoallelic)
- LRSAM1: green, (both monoallelic and biallelic; Charcot-Marie-Tooth disease, axonal, type 2P, MIM# 614436; MONDO:0013753) PMID:20865121 PMID:22012984
- LSM11: red, (biallelic; Aicardi-Goutieres syndrome 8, MIM# 619486)
- LSM7: amber, (biallelic; Leukodystrophy and cerebellar atrophy, MIM# 621191) PMID:39420558
- LSS: green, (biallelic; Alopecia-intellectual disability syndrome 4, MIM#618840) PMID:37157980
- LYRM4: amber, (biallelic; Combined oxidative phosphorylation deficiency 19, MIM# 615595) PMID:23814038 PMID:31497476
- LYRM7: green, (biallelic; 615838; Mitochondrial complex III deficiency, nuclear type 8); (biallelic; Mitochondrial complex III deficiency, nuclear type 8 - MIM#615838)
- LYSET: green, (biallelic; Dysostosis multiplex, Ain-Naz type 619345) PMID:33252156 PMID:40171858
- LYST (lysosomal trafficking regulator): green, (biallelic; Chediak-Higashi syndrome MONDO:0008963) PMID:23436631 PMID:23521865; (biallelic; Chediak-Higashi syndrome MIM#214500; MONDO:0008963) PMID:24521565 PMID:15790783 | amber, (biallelic; Chediak-Higashi syndrome, MIM#214500) PMID:10450360; (biallelic; spastic paraplegia; Spastic paraplegia) PMID:26307451 PMID:24521565
- MACF1: green, (monoallelic; Lissencephaly 9 with complex brainstem malformation, MIM#	618325) PMID:30471716
- MADD: green, (biallelic; DEEAH syndrome, MIM#619004 (Developmental Delay With Endocrine, Exocrine, Autonomic, and Hematologic Abnormalities); Neurodevelopmental disorder with dysmorphic) PMID:28940097 PMID:29302074 | red, (biallelic; hereditary sensory and autonomic neuropathy (HSAN) MONDO:0015364) PMID:32761064
- MAF: green, (monoallelic; Ayme-Gripp syndrome (MIM#601088)) PMID:30160832 PMID:34643041
- MAG: green, (biallelic; Spastic paraplegia 75, autosomal recessive, MIM#	616680; Cerebellar ataxia) PMID:32629324 PMID:32340215; (biallelic; Spastic paraplegia 75, autosomal recessive, 616680; Cerebellar ataxia) PMID:31402626 PMID:24482476
- MAGED1: amber, (x-linked; Neurodevelopmental disorder, MONDO:0700092, MAGED1-related) PMID:42162770
- MAGI2 (membrane associated guanylate kinase, WW and PDZ domain containing 2): red, (monoallelic; Monogenic epilepsy, MONDO:0015653, MAGI2-related) PMID:26030165 PMID:25497044
- MAGT1: green, (x-linked; Congenital disorder of glycosylation, type Icc  (MIM# 	301031); Immunodeficiency, X-linked, with magnesium defect, Epstein-Barr virus infection and neoplasia (M) PMID:31036665 PMID:31714901
- MAL: amber, (biallelic; Leukodystrophy, hypomyelinating, 28, MIM#  620978) PMID:35217805
- MAMDC2: amber, (monoallelic; Muscular Dystrophy MONDO:0020121, MAMDC2-related) PMID:37503746
- MAN1B1: green, (biallelic; Mental retardation, autosomal recessive 15, MIM#614202)
- MAN2A2: amber, (biallelic; Congenital disorder of glycosylation, MONDO:0015286, MAN2A2-reated) PMID:36357165 PMID:40628855
- MAN2B1: green, (biallelic; Mannosidosis, alpha-, types I and II, MIM# 248500; MONDO:0009561); (biallelic; Alpha-mannosidosis MONDO:0009561) PMID:20301570; (biallelic; Mannosidosis, alpha-, types I and II, MIM#248500)
- MAN2B2: green, (biallelic; Congenital disorder of glycosylation type 1EE with or without immunodeficiency, MIM# 621140) PMID:38622837 PMID:35637269
- MANBA: green, (biallelic; Mannosidosis, beta, MIM# 248510; MONDO:0009562) | amber, (biallelic; Mannosidosis, beta, MIM#248510) PMID:12468273 PMID:22369051
- MAOA: green, (x-linked; Brunner syndrome, MIM# 300615) PMID:25807999 PMID:24169519
- MAP1B: green, (monoallelic; Intellectual disability; seizures) PMID:33772511
- MAP2K1: green, (monoallelic; Cardiofaciocutaneous syndrome 3, MIM# 615279) PMID:16439621 PMID:17551924
- MAP2K2: green, (monoallelic; Cardiofaciocutaneous syndrome 4, MIM# 615280) PMID:20358587 PMID:16439621
- MAP2K4: green, (monoallelic; Neurodevelopmental disorder, MONDO:0700092) PMID:41480045
- MAPK8IP3: green, (monoallelic; Neurodevelopmental disorder with or without variable brain abnormalities	618443) PMID:30945334 | amber, (monoallelic; Neurodevelopmental disorder with or without variable brain abnormalities MIM#618443); (monoallelic; Neurodevelopmental disorder with or without variable brain abnormalities OMIM# 605431) PMID:30612693 PMID:30945334
- MAPT: green, (monoallelic; Supranuclear palsy, progressive (MIM# 601104) AD; Supranuclear palsy, progressive atypical (MIM# 260540) AR) PMID:20838030 PMID:11220749; (monoallelic; late-onset Parkinson disease MONDO:0008199) PMID:20301678; (monoallelic; semantic dementia	MONDO:0010857) PMID:33802612 PMID:36970046 | amber, (biallelic; Dementia, frontotemporal, with or without parkinsonism MIM#600274) PMID:17319286 PMID:15883319
- MARK2: green, (monoallelic; Intellectual developmental disorder, autosomal dominant 76, MIM# 621285)
- MARS1 (methionyl-tRNA synthetase 1): amber, (biallelic; Spastic paraplegia 70, autosomal recessive, MIM# 620323) PMID:24482476 PMID:34585293 | red, (monoallelic; HMSN; Charcot-Marie-Tooth disease, axonal, type 2U, 616280) PMID:23729695 PMID:24354524; (monoallelic; Charcot-Marie-Tooth disease, axonal, type 2U, 616280)
- MARS2: green, (biallelic; Spastic ataxia 3, autosomal recessive MIM#611390) PMID:16672289 PMID:22448145; (biallelic; Spastic ataxia 3, autosomal recessive MIM#611390) | amber, (biallelic; Combined oxidative phosphorylation deficiency 25, OMIM #616430; Spastic ataxia 3, autosomal recessive, OMIM #611390) PMID:25754315
- MAST1 (microtubule associated serine/threonine kinase 1): green, (monoallelic; Mega-corpus-callosum syndrome with cerebellar hypoplasia and cortical malformations; OMIM #618273) PMID:31721002 PMID:30449657
- MAST3: green, (monoallelic; Developmental and epileptic encephalopathy 108, MIM#620115) PMID:34185323
- MAST4: green, (monoallelic; neurodevelopmental disorder MONDO:0700092, MAST4-related) PMID:36910266 PMID:33057194
- MAT1A: green, (both monoallelic and biallelic; Hypermethioninemia, persistent, autosomal dominant, due to methionine adenosyltransferase I/III deficiency MIM#250850; Methionine adenosyltransferase deficiency) PMID:27604308 PMID:7560086 | red, (biallelic; Methionine adenosyltransferase deficiency, autosomal recessive MIM#250850) PMID:8770875
- MATR3: green, (monoallelic; distal myopathy with vocal cord weakness MONDO:0018951) PMID:19344878 PMID:34659085; (monoallelic) PMID:19344878 PMID:24686783 | amber, (monoallelic; Amyotrophic lateral sclerosis 21 MIM#606070; frontotemporal dementia) PMID:24686783 PMID:30015619
- MB: green, (monoallelic; Myopathy, sarcoplasmic body MIM#620286) PMID:35527200 PMID:30918256
- MBD5: green, (monoallelic; Mental retardation, autosomal dominant 1, MIM# 156200; MONDO:0007974) PMID:18812405 PMID:21981781
- MBOAT7: green, (biallelic; intellectual disability MIM#617188) PMID:33335874 PMID:32645526
- MCCC1 (methylcrotonyl-CoA carboxylase subunit 1): green, (biallelic; 3-Methylcrotonyl-CoA carboxylase 1 deficiency MIM#210200; Organic acidurias) PMID:36822454 PMID:31730530
- MCCC2: green, (biallelic; 3-Methylcrotonyl-CoA carboxylase 2 deficiency MIM#210210; Organic acidurias) PMID:27604308 PMID:11181649
- MCEE (methylmalonyl-CoA epimerase): green, (biallelic; Methylmalonyl-CoA epimerase deficiency MIM#251120; Organic acidurias) PMID:27604308 PMID:16752391
- MCM3AP: green, (biallelic; Peripheral neuropathy, autosomal recessive, with or without impaired intellectual development, 618124) PMID:24123876 PMID:28633435 | red, (biallelic; Peripheral neuropathy, autosomal recessive, with or without impaired intellectual development (MIM#618124)) PMID:32202298
- MCOLN1: green, (biallelic; Mucolipidosis IV, MIM# 252650; MONDO:0009653); (biallelic; Mucolipidosis IV, MIM#	252650) PMID:10973263 PMID:11030752
- MDGA2: green, (biallelic; Developmental and epileptic encephalopathy 122, MIM# 621608) PMID:40168357
- MDH1: amber, (biallelic; epilepsy; microcephaly) PMID:31538237
- MDH2: green, (biallelic; Developmental and epileptic encephalopathy 51 MIM#617339) PMID:27989324 PMID:34766628; (biallelic; Developmental and epileptic encephalopathy 51 MIM#617339) PMID:34766628 PMID:27989324
- MDN1: red, (biallelic; Genetic epilepsy, MONDO:0100575, MDN1-related) PMID:40217384
- ME2: red, (biallelic; inborn disorder of energy metabolism MONDO:0019243) PMID:39401966
- MECP2: green, (x-linked; MECP2-related disorders; Rett syndrome, MIM# 312750) PMID:31970230 PMID:27050783; (x-linked; Rett syndrome, MIM# 312750; Intellectual developmental disorder, X-linked, syndromic 13, MIM# 300055) PMID:32469049
- MECR: green, (biallelic; Dystonia, childhood-onset, with optic atrophy and basal ganglia abnormalities, MIM# 617282; MONDO:0015003) PMID:27817865 PMID:33401012
- MED11: green, (biallelic; Neurodegeneration with developmental delay, early respiratory failure, myoclonic seizures, and brain abnormalities, MIM# 620327) PMID:36001086
- MED12: green, (x-linked; Ohdo syndrome, X-linked MIM#300895; Lujan-Fryns syndrome MIM#309520) PMID:33244166 PMID:32174975
- MED13L: green, (monoallelic; Impaired intellectual development and distinctive facial features with or without cardiac defects	MIM#616789) PMID:32646507 PMID:29511999
- MED17: green, (biallelic; Microcephaly, postnatal progressive, with seizures and brain atrophy, MIM#613668) PMID:30345598
- MED25: red, (biallelic; Charcot-Marie-Tooth disease, type 2B2	MIM#605589) PMID:19290556 PMID:30039206
- MED27 (mediator complex subunit 27): green, (biallelic; Intellectual disability; cerebellar hypoplasia) PMID:33443317; (biallelic; Neurodevelopmental disorder with spasticity, cataracts, and cerebellar hypoplasia	MIM#619286) PMID:33443317; (biallelic; Neurodevelopmental disorder with spasticity, cataracts, and cerebellar hypoplasia, MIM# 619286) PMID:33443317
- MEF2C: green, (monoallelic; Mental retardation, stereotypic movements, epilepsy, and/or cerebral malformations, MIM#	613443) PMID:27255693 PMID:20333642; (monoallelic; Mental retardation, stereotypic movements, epilepsy, and/or cerebral malformations, MIM# 613443; MONDO:0013266) PMID:19876902 PMID:19471318
- MFF: green, (biallelic; Encephalopathy due to defective mitochondrial and peroxisomal fission 2, MIM# 617086) PMID:22499341 PMID:26783368 | amber, (biallelic; Encephalopathy due to defective mitochondrial and peroxisomal fission 2 MIM# 617086) PMID:26783368
- MFN2: green, (both monoallelic and biallelic; Charcot-Marie-Tooth disease, axonal, type 2A2A 609260; Charcot-Marie-Tooth disease, axonal, type 2A2B, MIM# 617087) PMID:15064763 PMID:15549395
- MFSD8: green, (biallelic; Ceroid lipofuscinosis, neuronal, 7 610951) PMID:30249282 PMID:30144815; (biallelic; Ceroid lipofuscinosis, neuronal, 7, MIM# 610951; MONDO:0012588) PMID:17564970 PMID:19201763
- MGAT2: green, (biallelic; Congenital disorder of glycosylation, type IIa, MIM# 212066; MGAT2-CDG, MONDO:0008908) PMID:8808595 PMID:11228641
- MGME1: green, (biallelic; Mitochondrial DNA depletion syndrome 11, MIM# 615084) PMID:23313956 PMID:29572490; (biallelic; mitochondrial DNA depletion syndrome 11 MONDO:0014039) PMID:23313956 PMID:29572490
- MICAL1: amber, (monoallelic; Autosomal dominant epilepsy with auditory features (ADEAF)) PMID:29394500 PMID:21638339
- MICOS13: green, (biallelic; Combined oxidative phosphorylation deficiency 37, MIM#	618329) PMID:29618761 PMID:27623147
- MICU1: green, (biallelic; Myopathy with extrapyramidal signs, MIM# 615673) PMID:24336167 PMID:29721912
- MICU2 (mitochondrial calcium uptake 2): red, (biallelic; cognitive impairment; spasticity) PMID:29053821
- MIEF1 (mitochondrial elongation factor 1): red, (monoallelic; Optic atrophy 14 (MIM#620550)) PMID:33632269
- MIEF2: red, (biallelic; Combined oxidative phosphorylation deficiency 49, MIM# 619024; Progressive muscle weakness) PMID:29361167
- MINPP1 (multiple inositol-polyphosphate phosphatase 1): green, (biallelic; Pontocerebellar hypoplasia, type 16, MIM#	619527) PMID:33257696
- MIPEP: green, (biallelic; Combined oxidative phosphorylation deficiency 31, MIM#	617228) PMID:27799064
- MKKS: amber, (biallelic; Bardet-Biedl syndrome 6, 605231) PMID:15637713
- MKS1: green, (biallelic; Joubert syndrome 28)
- MLC1: green, (biallelic; Megalencephalic leukoencephalopathy with subcortical cysts (MIM#604004)) PMID:11254442 PMID:18757878; (biallelic; Megalencephalic leukoencephalopathy with subcortical cysts, MIM#	604004) PMID:11254442 PMID:21419380
- MLIP: green, (biallelic; Myopathy with myalgia, increased serum creatine kinase, and with or without episodic rhabdomyolysis, MIM# 620138) PMID:34581780
- MLYCD: green, (biallelic; Malonyl-CoA decarboxylase deficiency, MIM# 248360) PMID:12955715
- MMACHC: green, (biallelic; Methylmalonic aciduria and homocystinuria cblC type, 277400; Methylmalonic aciduria and homocystinuria, cblC type, 277400); (biallelic; Methylmalonic aciduria and homocystinuria, cblC type MIM#277400) PMID:27604308 PMID:16311595
- MMADHC: green, (biallelic; Homocystinuria, cblD type, variant 1 MIM#277410; Methylmalonic aciduria and homocystinuria, cblD type MIM#277410) PMID:27604308 PMID:18385497 | red, (biallelic; Homocystinuria, cblD type, variant 1 MIM#277410) PMID:15292234 PMID:18385497
- MME: green, (both monoallelic and biallelic (but biallelic mutations cause a more severe disease form); Charcot-Marie-Tooth disease, axonal, type 2T, MIM# 617017; MONDO:0014866) PMID:26991897 PMID:27588448 | red, (monoallelic; ?Spinocerebellar ataxia type 43, 617018) PMID:27583304
- MMS19: red, (biallelic; Neurodegenerative disease, MONDO:0005559, MMS19-related) PMID:38411040
- MOCOS: green, (biallelic; Disorders of molybdenum cofactor metabolism; xanthinuria type II MONDO:0011346)
- MOCS1: green, (biallelic; Molybdenum cofactor deficiency A MIM#252150; Disorders of molybdenum cofactor metabolism) PMID:27604308 PMID:9731530; (biallelic; Molybdenum cofactor deficiency A, MIM# 252150) PMID:9921896 PMID:12754701; (biallelic; Disorders of molybdenum cofactor metabolism; sulfite oxidase deficiency due to molybdenum cofactor deficiency type A MONDO:0009643) | amber, (biallelic; Molybdenum cofactor deficiency A, MIM# 252150) PMID:27289259
- MOCS2: green, (biallelic; Molybdenum cofactor deficiency B MIM#252160); (biallelic; Molybdenum cofactor deficiency B MIM#252160; Disorders of molybdenum cofactor metabolism) PMID:27604308 PMID:10053004; (biallelic; sulfite oxidase deficiency due to molybdenum cofactor deficiency type B MONDO:0009644; Disorders of molybdenum cofactor metabolism)
- MOGS: green, (biallelic; Congenital disorder of glycosylation, type IIb, MIM# 606056) PMID:31925597 PMID:30587846 | red, (biallelic; Congenital disorder of glycosylation, type IIb, MIM# 606056) PMID:33058492
- MORC2: green, (monoallelic; Axonal type CMT disease type 2Z, 616688; Cerebellar ataxia) PMID:28402445; (monoallelic; Developmental delay, impaired growth, dysmorphic facies, and axonal neuropathy, MIM# 619090; Charcot-Marie-Tooth disease, axonal, type 2Z, MIM# 616688.); (monoallelic; Developmental delay, impaired growth, dysmorphic facies, and axonal neuropathy, MIM# 619090) PMID:32693025 PMID:26497905
- MPC1: green, (biallelic; Mitochondrial pyruvate carrier deficiency, MIM# 614741) PMID:22628558 PMID:34873722
- MPC2: amber, (biallelic; mitochondrial pyruvate carrier deficiency, MONDO:0013877, MPC2-related) PMID:36417180
- MPDU1: green, (biallelic; Congenital disorder of glycosylation, type If, MIM# 609180; MPDU1-CDG, MONDO:0012211) PMID:11733564 PMID:11733556
- MPI: green, (biallelic; Congenital disorder of glycosylation, type Ib, MIM# 602579; MPI-CDG MONDO:0011257) PMID:12414827 PMID:9585601
- MPLKIP: red, (biallelic; Trichothiodystrophy 4, nonphotosensitive 234050)
- MPV17: green, (biallelic; HMSN; Charcot-Marie-Tooth disease, axonal, type 2EE, MIM# 618400) PMID:22508010 PMID:26437932; (biallelic; Charcot-Marie-Tooth disease, axonal, type 2EE, MIM# 618400) PMID:22508010 PMID:26437932 | red, (biallelic; Mitochondrial DNA depletion syndrome 6 (hepatocerebral type), 256810; Navajo neurohepatopathy) PMID:16582910 PMID:16909392; (biallelic; Mitochondrial DNA depletion syndrome 6 (hepatocerebral type) MIM#256810) PMID:29282788
- MPZ: green, (both monoallelic and biallelic; Charcot Marie Tooth disease, dominant intermediate D, 60779; Neuropathy, congenital hypomyelinating, 605253) PMID:19293842
- MRE11: green, (biallelic; Ataxia-Telangiectasia-Like Disorder; Ataxia-telangiectasia-like disorder 1, 604391)
- MRM2 (mitochondrial rRNA methyltransferase 2): green, (biallelic; Mitochondrial DNA depletion syndrome 17, MIM# 	618567) PMID:28973171 PMID:36002240
- MRPL12: red, (biallelic; Growth retardation; neurological deterioration) PMID:23603806
- MRPL3 (mitochondrial ribosomal protein L3): green, (biallelic; Combined oxidative phosphorylation deficiency 9; OMIM #614582) PMID:27815843 PMID:21786366
- MRPL39: green, (biallelic; Combined oxidative phosphorylation deficiency-59 (COXPD59), MIM#620646)
- MRPL42: red, (biallelic; complex neurodevelopmental disorder MONDO:0100038)
- MRPL44: green, (biallelic; Combined oxidative phosphorylation deficiency 16, MIM# 615395) PMID:23315540 PMID:25797485
- MRPL49: green, (biallelic; Combined oxidative phosphorylation deficiency 60, MIM# 621195) PMID:39417135
- MRPL50: amber, (biallelic; Mitochondrial disease, MONDO: 004470, MRPL50-related)
- MRPS14: amber, (biallelic; Combined oxidative phosphorylation deficiency 38, MIM#	618378) PMID:30358850
- MRPS16: amber, (biallelic; Combined oxidative phosphorylation deficiency 2; OMIM #610498) PMID:28749478 PMID:15505824 | red, (biallelic; Combined oxidative phosphorylation deficiency 2, 610498)
- MRPS2: green, (biallelic; Combined oxidative phosphorylation deficiency 36, MIM# 617950) PMID:29576219 PMID:34991560
- MRPS22: green, (biallelic; Combined oxidative phosphorylation deficiency 5, MIM# 611719) PMID:17873122 PMID:25663021
- MRPS23: green, (biallelic; Hepatic disease; Combined respiratory chain complex deficiencies) PMID:26741492 PMID:17873122
- MRPS25: red, (biallelic; Combined oxidative phosphorylation deficiency 50, MIM#	619025; Dyskinetic cerebral palsy) PMID:31039582
- MRPS28: red, (biallelic; Intrauterine growth retardation; developmental delay) PMID:30566640
- MRPS34: green, (biallelic; Combined oxidative phosphorylation deficiency 32, MIM# 617664) PMID:28777931
- MRPS7: amber, (biallelic; Combined oxidative phosphorylation deficiency 34, MIM# 617872) PMID:25556185 PMID:36421788
- MSMO1: green, (biallelic; Microcephaly, congenital cataract, and psoriasiform dermatitis MIM#616834; Disorders of the metabolism of sterols) PMID:27604308 PMID:21285510
- MSTO1: green, (both monoallelic and biallelic; Myopathy, mitochondrial, and ataxia, MIM#	617675) PMID:28554942 PMID:28544275; (both monoallelic and biallelic; Myopathy, mitochondrial, and ataxia MIM#617675)
- MT-ATP6: green, (mitochondrial; Mitochondrial complex V (ATP synthase) deficiency, MONDO:0014471, MT-ATP6-related) PMID:40112238 | red, (mitochondrial; Leigh syndrome, MONDO:0009723) PMID:32042910 PMID:29929013
- MT-ATP8: amber, (mitochondrial; Mitochondrial disease MONDO:0044970, MT-ATP8 related) PMID:24153443 PMID:20207608
- MT-CO1: green, (mitochondrial; Mitochondrial respiratory chain complex deficiency, MONDO:0000066, MT-CO1-related) PMID:30743023 PMID:39460813
- MT-CO2: green, (mitochondrial; Mitochondrial respiratory chain complex deficiency, MONDO:0000066, MT-CO2-related) PMID:34325999 PMID:30315213
- MT-CO3: green, (mitochondrial; Mitochondrial disease MONDO:0044970, MT-CO3-related) PMID:20525945 PMID:11063732
- MT-CYB: green, (mitochondrial; mitochondrial respiratory chain complex deficiency, MONDO:0000066, MT-CYB-related) PMID:39858655 PMID:34804306
- MT-ND1: green, (mitochondrial; Mitochondrial respiratory chain complex deficiency, MONDO:0000066, MT-ND1-related) PMID:39147111 PMID:36717040
- MT-ND2: green, (mitochondrial; Mitochondrial disease (MONDO:0044970), MT-ND2-related) PMID:26258512 PMID:16738010
- MT-ND3: green, (mitochondrial; Mitochondrial disease (MONDO:0044970), MT-ND3-related) PMID:1928099 PMID:14705112
- MT-ND4: green, (mitochondrial; Mitochondrial disease (MONDO:0044970), MT-ND4-related) PMID:12707444 PMID:16120329
- MT-ND4L: amber, (mitochondrial; Mitochondrial disease (MONDO:0044970), MT-ND4L-related) PMID:8680405 PMID:11935318
- MT-ND5: green, (mitochondrial; Mitochondrial disease (MONDO:0044970), MT-ND5-related) PMID:17400793 PMID:11938446
- MT-ND6: green, (mitochondrial; Mitochondrial disease (MONDO:0044970), MT-ND6-related) PMID:5576045 PMID:20019223 | red, (mitochondrial; Leber Optic Atrophy; Parkinsonism)
- MT-RNR1: green, (mitochondrial; Mitochondrial disease (MONDO:0044970), MT-RNR1-related) PMID:20301595 PMID:7698299
- MT-RNR2: red, (mitochondrial; mitochondrial disease MONDO:0044970, MT-RNR2-related) PMID:29233888 PMID:17761147
- MT-TA: green, (mitochondrial; Mitochondrial disease (MONDO:0044970), MT-TA-related) PMID:11715067 PMID:17825557
- MT-TC: amber, (mitochondrial; Mitochondrial disease (MONDO:0044970), MT-TC-related) PMID:8829635 PMID:9185178
- MT-TD (mitochondrially encoded tRNA aspartic acid): green, (mitochondrial; Mitochondrial disease (MONDO:0044970), MT-TD-related) PMID:9811342 PMID:10488907
- MT-TE: green, (mitochondrial; Mitochondrial disease (MONDO:0044970), MT-TE-related) PMID:8155739 PMID:21194154
- MT-TF: green, (mitochondrial; Mitochondrial disease (MONDO:0044970), MT-TF-related) PMID:14659412 PMID:9771776
- MT-TG: green, (mitochondrial; Mitochondrial disease (MONDO:0044970), MT-TG-related) PMID:8079988 PMID:9199564
- MT-TH: green, (mitochondrial; Mitochondrial disease (MONDO:0044970), MT-TH-related) PMID:12682337 PMID:14967777
- MT-TI: green, (mitochondrial; Mitochondrial disease (MONDO:0044970), MT-TI-related) PMID:15121771 PMID:21982779
- MT-TK: green, (mitochondrial; MERRF; Encephalopathy)
- MT-TL1: green, (mitochondrial; Mitochondrial disease (MONDO:0044970), MT-TL1-related) PMID:9323566 PMID:12221518
- MT-TL2: green, (mitochondrial; Mitochondrial disease (MONDO:0044970), MT-TL2-related) PMID:8923013 PMID:12398839
- MT-TM: green, (mitochondrial; mitochondrial disease (MONDO:0044970), MT-TM-related) PMID:9633749 PMID:24711008
- MT-TN: green, (mitochondrial; mitochondrial disease MONDO:0044970, MT-TN related)
- MT-TP: green, (mitochondrial; Mitochondrial disease (MONDO:0044970), MT-TP-related) PMID:7689388 PMID:11196116
- MT-TQ: amber, (mitochondrial; Mitochondrial disease (MONDO:0044970), MT-TQ-related) PMID:11171912 PMID:10996779
- MT-TR: green, (mitochondrial; mitochondrial disease (MONDO:0044970), MT-TR-related) PMID:15286228 PMID:17588757
- MT-TS1: green, (mitochondrial; Mitochondrial disease (MONDO:0044970), MT-TS1-related) PMID:7669057 PMID:9778262
- MT-TS2: green, (mitochondrial; Mitochondrial disease (MONDO:0044970), MT-TS2-related) PMID:9792552 PMID:10090882
- MT-TT: green, (mitochondrial; Mitochondrial disease (MONDO:0044970), MT-TT-related) PMID:32083134 PMID:8769114
- MT-TV: green, (mitochondrial; Mitochondrial disease (MONDO:0044970), MT-TV-related) PMID:9450773 PMID:12056939
- MT-TW: green, (mitochondrial; Mitochondrial disease (MONDO:0044970), MT-TW-related) PMID:7695240 PMID:9266739
- MT-TY (mitochondrially encoded tRNA tyrosine): green, (mitochondrial; Mitochondrial disease (MONDO:0044970), MT-TY-related) PMID:11071502 PMID:11756614
- MTCL1: green, (biallelic; slowly progressive cerebellar ataxia, mild intellectual disability, seizures in childhood and episodic pain in the lower limbs) PMID:30548255 PMID:28283581
- MTERF3: amber, (biallelic; Mitochondrial disease (MONDO:0044970), MTERF3-related) PMID:40543543
- MTFMT: green, (biallelic; Combined oxidative phosphorylation deficiency 15; 22499348); (biallelic; Combined oxidative phosphorylation deficiency 15, MIM# 614947; Mitochondrial complex I deficiency, nuclear type 27, MIM# 618248) PMID:21907147 PMID:23499752; (biallelic; Combined oxidative phosphorylation deficiency 15 MIM#614947; Mitochondrial complex I deficiency, nuclear type 27 MIM#618248) PMID:26060307 PMID:24461907
- MTHFR: green, (biallelic; Homocystinuria due to MTHFR deficiency MIM#236250) PMID:27604308 PMID:7920641; (biallelic; Homocystinuria due to MTHFR deficiency MIM#236250; Disorders of folate metabolism and transport) PMID:27604308 PMID:7920641; (biallelic; Homocystinuria due to MTHFR deficiency, 236250) PMID:29391032
- MTHFS: green, (biallelic; Neurodevelopmental disorder with microcephaly, epilepsy, and hypomyelination, 618367) PMID:30031689 PMID:31844630
- MTM1: green, (x-linked; Myotubular myopathy, X-linked, 310400)
- MTMR2: green, (biallelic; Charcot-Marie-Tooth disease, type 4B1, 601382; HMSN) PMID:10802647 PMID:16249189
- MTNAP1: amber, (biallelic; Mitochondrial disease, MONDO:0044970) PMID:41720819
